# MKN28

Organism: Homo sapiens
Source: Harmonizome dataset GDSC Cell Line Gene Expression Profiles
Set type: cell line
Association: gene-cell line associations by differential expression of gene across cell lines
Measurement: gene expression by microarray

Well differentiated human gastric adenocarcinoma cell line. (BRENDA Tissue and Enzyme Source Ontology, BTO_0002381)

High expression (281):
GNE, PSORS1C2, PI4KA, ITPRID2, ZFAND6, PPME1, IL36RN, MARCHF7, IVL, CEP104, TMOD3, LCE2B, PHACTR2, SLK, PPM1H, LRRC47, RAB11A, LCMT1, PTBP3, S100A3, UBAP1, STN1, CLPX, GDPD3, MPRIP,
ABCA12, RHOBTB1, SH3GLB1, CAST, RNF111, SPRR3, CUZD1, ELF5, SNAP29, ATIC, TMEM87A, RER1, PARD6B, RMDN3, TRIP12, SLC22A11, CRKL, KRT37, KISS1, GARRE1, MXD1, KRTAP4-7, ECM1, ULK1, EDC3,
ARHGEF16, CLIC3, KCTD5, KRT23, CST2, RNF38, DOCK9, PANK4, MED15, RAB9A, ZNF143, PEX3, CAPN6, GGH, CST1, UXS1, ZNF750, HIC2, MINDY2, GALT, LY6G6C, ZNF175, STX12, TJP1, MKLN1,
TAF1B, PTPN3, STK3, USP6NL, LYPD3, SLC20A2, GLCE, ARF6, MTMR3, REN, CYP1A2, NDRG2, FBXO3, CPEB3, LZTR1, TGM3, RORA, FNBP1L, GTF2B, SIGLEC6, PAGE4, SLC6A4, OLR1, KCNMB4, DR1,
ANXA9, RAB11FIP1, CLIP1, ZNF468, PCSK7, CST5, MANBA, GABARAPL1, ATMIN, FLG, SLC2A3, CITED2, GRAMD1C, SCEL, NR1D2, ZNF74, NTS, OXR1, COQ10B, AGAP1, GABRA3, GAN, MSX2, ABCG1, PPP1R11,
WRAP73, SPTLC1, GAPVD1, NCKAP1, GOLGA2, SPSB3, PPP1CB, TTC9, SH3GLB2, EPS8L1, TJP2, CUL3, STX5, SLC6A6, THAP7, USP8, ACOX1, DNAJA1, KLF4, FURIN, ZFP36, MORF4L1, SPRR1B, CREB3, NHERF2,
MFAP1, MALL, EPB41L4B, TGFBR3, C1GALT1, CYTH3, AP1G1, CST4, STRN, ERCC3, SYNJ1, GRAMD2B, PCBP1, RAB5B, REV1, TMT1A, OIP5, FOXJ2, ARIH1, MAN2A2, SERINC5, CREBBP, CRIPT, ACE2, PFKFB2,
KLF3, PAK6, KLHL22, SLC35A3, CCS, CHMP2B, RNF103, WNT6, IGF2BP3, ACOX3, RMND5A, CDS1, GABARAPL2, DDB1, CAB39L, GOLPH3, YPEL5, TRIM32, PSCA, HSPB8, TMBIM1, PGAP6, IQGAP1, YAP1, ADAM10,
PLEKHF1, IFIH1, SVEP1, AGFG2, RSAD2, CEPT1, PRDM1, VPS11, BMAL1, DSG1, GORASP1, MAPRE3, EIF2B4, BMP7, PER3, TSC22D2, DLGAP4, VGLL1, PI4K2A, TUT7, ADAMTSL4, BACH1, BID, INSL4, HPGD,
TMEM62, TESK1, UBE2D1, CYFIP1, EDEM1, PACSIN2, KRT13, PRKCZ, FDX1, HTR2C, STARD5, HS2ST1, RSBN1, RIGI, DUSP14, CHMP5, SFT2D2, TH, YIPF4, GOLGB1, SERPINB7, SEC24B, ITCH, RGL2, MAP3K8,
FOXO3, TEAD1, CEMIP2, SLC17A5, FOSL2, ASAP2, UBAP2, SLC22A5, PLA2G4A, TVP23B, TRMT2A, CHRNB1, ACVR1B, SOWAHC, ARHGEF4, ATG5, KRT16, MAP4K3, GPSM2, DVL3, SIAH2, KLF10, ENC1, LTN1, NPTN,
PTPN4, WFS1, RTCA, MAPK3, PKN2, GFPT1

Low expression (427):
VAMP1, ECI2, TSC22D3, RPL36, CHRNA1, RANGRF, CYP2R1, PIK3R5, SLC1A1, PPP1R3C, PRKACB, PRKAR2A, CLPS, GGNBP2, CES1, UCKL1, MCC, CCDC71, BRF1, EHHADH, PRPS1, RPS21, ZNF343, ADORA1, TCEA2,
ZIM2, GAMT, RPL10, CBX1, HTN1, MRPL24, CHST3, MRM3, NSUN5P1, WARS2, MAP1A, TXNIP, ADAM22, MYOZ1, PSMA7, NRP2, AMOT, AQP9, RAB26, HEXA, RPL13, MATN1, ABHD6, NELL2, TOR3A,
NUP210, EFNA3, CBX2, FGD1, HK3, DHODH, HHEX, ARHGEF10, CLEC4M, TCEAL4, DDX24, CDH17, ITPK1, CINP, RPL10A, RPS13, CCDC25, FUT7, TUBA8, TIMM13, HK2, KCNA3, RUNX2, ZFHX4, AOX1,
LUZP2, MYL3, DOK1, PTPN13, PEX6, GNAL, SLC22A8, ST3GAL2, PLOD2, TAS2R13, BEX4, GLRB, RCBTB2, TMA7, G6PC3, HEMK1, GMEB2, WT1-AS, PTGER4, ELOVL5, SLC16A7, ETS1, TMSB15A, FSTL4, SDK2,
GALNT2, GABRA6, CEP112, CACNA1F, WFDC2, KCNQ3, MOCS1, TACC1, MPHOSPH9, MAOB, PAK5, GCKR, GTPBP6, HCG26, PRDX2, ARFRP1, AMACR, STRADA, SNTA1, EEF2, SSX2IP, THPO, NSUN5P2, LARS1, PNLIPRP1,
LLGL1, TNFRSF13B, TRPV4, ADSL, WDR25, ITGA3, NDUFB1, GK, PSMB8, CXCR3, MTCP1, PYGO1, PENK, ARL6IP4, KIR2DS3, SLC17A1, ACACB, BMS1, GARNL3, CNPY2, WDR6, RPS15, PTP4A1, ANGPTL3, TTLL2,
CD93, VIPR1, PDC, WASF1, FNDC4, CKMT2, MPP2, RCL1, CAMK2A, QKI, FZR1, MRPS33, P2RX6, CXXC4, MTR, MARK1, DACT1, USP13, SNAP91, CA7, SPON1, GLB1L, CRABP1, SCMH1, BLMH,
GJB1, CA5A, SLC24A2, SPP2, MDH2, DAP3, POU4F2, LARS2, SLC35G2, ZNF280B, PSMC1, MAPK8IP1, RPL29, OXCT1, R3HCC1, CARTPT, ADH1B, B4GALT2, RHCG, APOM, HOXD4, PKD2L1, APLNR, MLLT1, SYNGR1,
PMS2P2, TDRD1, NSG2, ADAMTS5, RAPGEF3, DGKA, RET, LORICRIN, JAM3, WDR82, TBXT, ZNF157, ACAD10, SLC25A23, PNLIPRP2, EVL, NDUFS7, CEP170, ACHE, PDK3, ULK2, IRX4, BFSP2, RPS6, PLEKHB1,
DPT, KIR2DS5, TNFRSF10C, RAB13, TBCB, RPS14, PNMA3, GRAP2, ZFY, PPOX, TDP1, ELOVL6, HSF4, MAGEL2, RORB, AP1S2, LRTM1, GAPDH, TMEM97, FECH, CH25H, ZNF549, TBKBP1, RSPH6A, DCUN1D4,
CHST10, F11, ATP8A1, CCDC106, RRS1, PACRG, TRAF5, KRT84, P2RX7, SLC28A2, CRCP, CD80, RNF125, SORCS3, ZNF287, CES2, HDGFL3, ESRRB, GMFB, H4C13, ACKR5, NNT, BNIP3, C6, PCBP3,
MMP26, DYRK3, GALC, FBP1, CCL1, EMILIN2, LDHB, ZNF177, MVD, KCNG1, APEX1, PMS2P3, UGT8, LTBP4, UQCR11, DTX2P1-UPK3BP1-PMS2P11, CHRNA3, P3H1, YBX1, SDF4, GMPPB, RAB9BP1, BUD23, MATN4, SIX1,
F13A1, GFOD3P, RPS2, CRYBA2, NT5DC2, MVB12B, COL4A4, CD27, RAB31, HAVCR1, OASL, COCH, TEF, CIRBP, LAPTM5, CDH5, KCNC1, ZNF671, ERBB4, ETV1, TCFL5, CRYGC, RPL3, VEGFB, MAT2A,
PLA1A, PHYHIP, TK2, BTBD9, HIP1, APRT, ITGB3, TLX1, CLEC3B, ESD, IGFBP6, CS, MEGF6, ISLR, PFKFB4, CHRM4, ANGPT4, HBQ1, RPS9, OSM, LILRA6, DLGAP2, IL17B, PCCA, MAPKAPK2,
SLC25A4, KIR2DS1, CACNA1I, KCNK10, MAP3K12, GPR171, PRODH2, TCL1A, KCNA1, FEV, PCYOX1L, UCP2, HOXA10, APCS, RTL8C, CAMKV, NSUN5, CPQ, COL10A1, PMS2P1, POLR2E, GFM1, ITGA4, ARMCX2, TNKS,
DKK1, GUSB, IRF5, CEP290, PORCN, GK2, SLC12A9, LOC441204, HOXC11, MYO7B, IFT38, PELI2, MAPRE2, PAPSS2, RGS12, ZNF132, TOMM20, MUTYH, SIGLEC7, FBXO31, ADAM30, HINT1, OPRM1, ZMAT4, PROZ,
FKBP1B, CSGALNACT2, STARD8, CAPRIN2, PKP1, SLC22A1, CLCNKB, SEMG2, ACP5, SLC26A1, LOC647070, CREM, TUBG2, TPI1, AKAP7, ARSL, ABCC9, SLC25A6, ADARB2, NEK3, ADRA2A, AZGP1, IGLC1, KCNN3, B3GALT5,
E2F3, IL3
